abnormal cerebellar glomerulus morphology
Rattus norvegicus, Rat Genome Database, Mammalian Phenotype annotations

any structural anomaly of an intertwined cluster of nerve fibers surrounded by glia where mossy fibers from the pontine nuclei in the white matter synapse with granule cell axons, Golgi cell axons and unipolar brush interneuron axons

Identifier: MP:0004099
Synonyms: abnormal cerebellar glomeruli
Parent terms: is a abnormal cerebellar granule layer morphology

Genes whose perturbation gives this phenotype (1):
- Pclo (piccolo (presynaptic cytomatrix protein)): PMID:31074746
